Organism: Homo sapiens
Source: miEAA, miRWalk GO mature

microRNAs (19):
- hsa-miR-92b-3p
- hsa-miR-26a-5p
- hsa-miR-615-3p
- hsa-miR-92a-3p
- hsa-miR-181a-5p
- hsa-miR-505-3p
- hsa-miR-23a-3p
- hsa-miR-324-5p
- hsa-miR-197-3p
- hsa-miR-193b-3p
- hsa-miR-128-3p
- hsa-miR-124-3p
- hsa-miR-148b-3p
- hsa-miR-663a
- hsa-miR-31-5p
- hsa-miR-24-3p
- hsa-miR-106b-3p
- hsa-miR-26b-5p
- hsa-miR-590-3p

microRNA set: GO0055015 ventricular cardiac muscle cell development
